# autosomal dominant intellectual developmental disorder 42

Organism: Homo sapiens
Source: Alliance of Genome Resources disease annotations
Evidence codes: IAGP association of genotype and phenotype

An autosomal dominant intellectual developmental disorder that has material basis in an autosomal dominant mutation of the GNB1 gene on chromosome 1p36.33.

Associated genes (1):
- GNB1 (G protein subunit beta 1): implicated, IAGP

Identifier: DOID:0070072
Synonyms: autosomal dominant mental retardation 42; autosomal dominant non-syndromic intellectual disability 42; GLOBAL DEVELOPMENTAL DELAY-NEURO-OPHTHALMOLOGICAL ABNORMALITIES-SEIZURES-INTELLECTUAL DISABILITY SYNDROME; INTELLECTUAL DISABILITY, AUTOSOMAL DOMINANT 42; MRD42
Parent terms: is a autosomal dominant intellectual developmental disorder
